aspartic-type endopeptidase activity (GO:0004190)
Homo sapiens, miEAA, GO Annotations indirect mature

microRNAs (229):
hsa-miR-664a-5p, hsa-miR-140-3p, hsa-miR-186-3p, hsa-miR-3157-3p, hsa-miR-6845-5p, hsa-miR-3714, hsa-miR-3667-3p, hsa-miR-4756-3p, hsa-miR-583, hsa-miR-3149, hsa-miR-6843-3p, hsa-miR-653-5p, hsa-miR-29b-3p, hsa-miR-6867-5p, hsa-miR-19b-3p, hsa-miR-520c-3p, hsa-miR-3916, hsa-miR-3650, hsa-miR-372-3p, hsa-miR-7845-5p, hsa-miR-145-5p, hsa-miR-411-5p, hsa-miR-4526, hsa-miR-1299, hsa-miR-3611,
hsa-miR-363-3p, hsa-miR-1236-3p, hsa-miR-302c-3p, hsa-miR-520a-5p, hsa-miR-1296-3p, hsa-miR-6083, hsa-miR-4732-3p, hsa-miR-6848-3p, hsa-miR-4487, hsa-miR-1267, hsa-miR-149-5p, hsa-miR-1277-5p, hsa-miR-4645-5p, hsa-miR-92b-3p, hsa-miR-6727-3p, hsa-miR-197-3p, hsa-miR-3681-3p, hsa-miR-107, hsa-miR-4673, hsa-miR-335-5p, hsa-miR-3159, hsa-miR-6821-3p, hsa-miR-5586-5p, hsa-miR-298, hsa-miR-506-3p,
hsa-miR-183-5p, hsa-miR-1825, hsa-miR-5589-5p, hsa-miR-4319, hsa-miR-6800-3p, hsa-miR-520g-3p, hsa-miR-1976, hsa-miR-4448, hsa-miR-106a-5p, hsa-miR-124-3p, hsa-miR-3125, hsa-miR-299-3p, hsa-miR-4662a-5p, hsa-miR-5089-5p, hsa-miR-6818-5p, hsa-miR-5000-3p, hsa-miR-5584-5p, hsa-miR-525-5p, hsa-miR-5582-5p, hsa-miR-520b-3p, hsa-miR-5195-3p, hsa-miR-7151-3p, hsa-miR-302b-3p, hsa-miR-3919, hsa-miR-4710,
hsa-miR-5011-5p, hsa-miR-3151-5p, hsa-miR-3182, hsa-miR-4795-5p, hsa-miR-128-3p, hsa-miR-520a-3p, hsa-miR-20b-5p, hsa-miR-297, hsa-miR-6755-3p, hsa-miR-4755-5p, hsa-miR-5704, hsa-miR-503-5p, hsa-miR-17-5p, hsa-miR-6861-3p, hsa-miR-4730, hsa-miR-520h, hsa-miR-128-2-5p, hsa-miR-526b-3p, hsa-miR-505-3p, hsa-miR-4794, hsa-miR-6504-3p, hsa-miR-93-5p, hsa-miR-199a-5p, hsa-miR-1226-5p, hsa-miR-520d-3p,
hsa-miR-548p, hsa-miR-125a-5p, hsa-miR-373-3p, hsa-miR-6504-5p, hsa-miR-3663-5p, hsa-miR-328-3p, hsa-miR-6762-5p, hsa-miR-345-3p, hsa-miR-16-5p, hsa-miR-106b-5p, hsa-miR-4731-5p, hsa-miR-770-5p, hsa-miR-29c-3p, hsa-miR-371a-5p, hsa-miR-6859-5p, hsa-miR-32-5p, hsa-miR-216a-3p, hsa-miR-574-5p, hsa-miR-519d-3p, hsa-miR-511-3p, hsa-miR-2277-3p, hsa-miR-20a-5p, hsa-miR-223-5p, hsa-miR-6733-5p, hsa-miR-6868-3p,
hsa-miR-302a-3p, hsa-miR-25-3p, hsa-miR-3064-5p, hsa-miR-484, hsa-miR-6131, hsa-miR-421, hsa-miR-6769b-3p, hsa-miR-567, hsa-miR-26b-5p, hsa-miR-483-5p, hsa-miR-374c-5p, hsa-miR-4436a, hsa-miR-378a-5p, hsa-miR-6832-5p, hsa-miR-4778-5p, hsa-miR-642a-5p, hsa-miR-6515-3p, hsa-miR-302d-3p, hsa-miR-9-5p, hsa-miR-3686, hsa-miR-4700-3p, hsa-miR-5006-3p, hsa-miR-27a-3p, hsa-miR-498-5p, hsa-miR-4722-3p,
hsa-miR-1908-5p, hsa-miR-670-5p, hsa-miR-2054, hsa-miR-7160-3p, hsa-miR-211-3p, hsa-miR-5189-3p, hsa-miR-1227-5p, hsa-miR-6739-5p, hsa-miR-4491, hsa-miR-5584-3p, hsa-miR-367-3p, hsa-miR-141-5p, hsa-miR-193b-5p, hsa-miR-616-5p, hsa-miR-15a-5p, hsa-miR-1207-3p, hsa-miR-371b-5p, hsa-miR-619-5p, hsa-miR-3651, hsa-miR-573, hsa-miR-373-5p, hsa-miR-4721, hsa-miR-7-5p, hsa-miR-1295a, hsa-miR-128-1-5p,
hsa-miR-3616-5p, hsa-miR-125b-5p, hsa-miR-3913-3p, hsa-miR-4277, hsa-miR-15a-3p, hsa-miR-3910, hsa-miR-6734-3p, hsa-miR-302e, hsa-miR-150-5p, hsa-miR-339-5p, hsa-miR-92a-3p, hsa-miR-190a-3p, hsa-miR-27b-3p, hsa-miR-25-5p, hsa-miR-194-3p, hsa-miR-137-3p, hsa-miR-663a, hsa-miR-199b-5p, hsa-miR-512-3p, hsa-miR-3153, hsa-miR-4279, hsa-miR-935, hsa-miR-7159-5p, hsa-miR-6787-5p, hsa-miR-3912-5p,
hsa-miR-489-3p, hsa-miR-198, hsa-miR-372-5p, hsa-miR-595, hsa-miR-3660, hsa-miR-1237-3p, hsa-miR-6747-3p, hsa-miR-1303, hsa-miR-4712-5p, hsa-miR-4717-5p, hsa-miR-520e-3p, hsa-miR-302c-5p, hsa-miR-655-3p, hsa-miR-433-5p, hsa-miR-155-5p, hsa-miR-3616-3p, hsa-miR-4446-5p, hsa-miR-6506-5p, hsa-miR-551b-5p, hsa-miR-29a-3p, hsa-miR-1248, hsa-miR-4657, hsa-miR-3183, hsa-miR-562, hsa-miR-5000-5p,
hsa-miR-4716-5p, hsa-miR-874-3p, hsa-miR-553, hsa-miR-4723-3p
